# T cells, Diaphragm

Organism: Mus musculus
Source: singleCellBase
Tissue: Diaphragm

Markers, PMID 30283141 (1):
Cd3d

Papers: Single-cell transcriptomics of 20 Mouse organs creates a Tabula Muris
